Go 6976
Homo sapiens, DSigDB

Evidence: kinase inhibitor profiling, MRC panel

Targets (15):
- CDK2 (cyclin dependent kinase 2): 10.0% of control activity at 0.10uM
- CHEK1 (checkpoint kinase 1): 1.0% of control activity at 0.10uM
- PAK4 (p21 (RAC1) activated kinase 4): 5.0% of control activity at 0.10uM
- PAK5 (p21 (RAC1) activated kinase 5): 7.0% of control activity at 0.10uM
- PAK6 (p21 (RAC1) activated kinase 6): 8.0% of control activity at 0.10uM
- PDK1 (pyruvate dehydrogenase kinase 1): 11.0% of control activity at 0.10uM
- PHKA2 (phosphorylase kinase regulatory subunit alpha 2): 1.0% of control activity at 0.10uM
- PIM3 (Pim-3 proto-oncogene, serine/threonine kinase): 5.0% of control activity at 0.10uM
- PKN2 (protein kinase N2): 4.0% of control activity at 0.10uM
- PRKCA (protein kinase C alpha): 1.0% of control activity at 0.10uM
- PRKD1 (protein kinase D1): 6.0% of control activity at 0.10uM
- RPS6KA1 (ribosomal protein S6 kinase A1): 9.0% of control activity at 0.10uM
- RPS6KA3 (ribosomal protein S6 kinase A3): 5.0% of control activity at 0.10uM
- RPS6KA5 (ribosomal protein S6 kinase A5): 7.0% of control activity at 0.10uM
- STK3 (serine/threonine kinase 3): 0.0% of control activity at 0.10uM
